primary bacterial infectious disease
Homo sapiens, DISEASES (Jensen lab), knowledge channel; confidence from 1 to 5

A bacterial infectious disease that results in infection by bacteria as a result of their presence or activity within the normal, healthy host, and their intrinsic virulence is, in part, a necessary consequence of their need to reproduce and spread.

Identifier: DOID:0050338
Synonyms: primary bacterial infectious diseases
Parent terms: is a bacterial infectious disease
Child terms with annotated genes: leprosy (6); Lyme disease (2)

Genes annotated directly: confidence 5, MedlinePlus (7):
TLR2, PACRG, TLR1, HLA-DRB1, PRKN, LTA, CYP27B1
